# glutamine-tRNA ligase activity

Organism: Bos taurus
Source: Gene Ontology annotations
Aspect: molecular function
Evidence codes: IBA biological aspect of ancestor; IEA electronic annotation; ISS sequence or structural similarity

Catalysis of the reaction: ATP + L-glutamine + tRNA(Gln) = AMP + diphosphate + L-glutaminyl-tRNA(Gln).

Genes annotated directly (2):
- QARS1 (glutaminyl-tRNA synthetase 1): enables, IEA; ISS; IBA
- LARS1 (leucyl-tRNA synthetase 1): enables, IEA

Identifier: GO:0004819
Synonyms: glutaminyl-tRNA synthetase activity
Parent terms: is a aminoacyl-tRNA ligase activity
